Organism: Homo sapiens
Source: DisGeNET, all sources
Class: Disease or Syndrome

Score 0.3 or more (1):
SRD5A2

Score below 0.1, mostly text-mined (7):
AR, HSD17B3, GART, GHR, PRPH2, SHBG, PAICS

Disease: 5-Alpha Reductase Deficiency
UMLS: C3669122
